Organism: Homo sapiens
Source: Enrichr library Rare Diseases AutoRIF ARCHS4 Predictions
Set type: genes associated with a disease
Resource: https://amp.pharm.mssm.edu/geneshot/

Genes (200):
MFAP5, COL4A2, LMNA, ITGB5, COL6A3, C1R, LMO7, LAMB1, LAMB2, CRTAP, TNFRSF1A, ZDHHC5, PDGFRB, NUCB1, IGFBP4, SH3PXD2A, VEGFC, MYOF, PLOD1, HTRA1, TSPAN4, SDF4, LRP1, ADAM9, SSC5D,
SLC39A13, ADAM33, GALNT10, COL6A2, LRP10, PALM2AKAP2, GALNT5, CD151, THBS1, ZYX, EVC, CAVIN1, CKAP4, TPM4, LAMA4, VCL, FLNA, NEK7, MICAL2, GNG12, PODN, CYB5R3, LASP1, DAB2, SPOCD1,
RCN3, ALDH1L2, JCAD, KIRREL1, COL12A1, PDCD1LG2, MRC2, NT5E, NTN4, LOX, CLMP, CDC42BPB, PICALM, GAS6, MYH9, SYDE1, ENG, TMBIM1, COL6A1, TFE3, ECE1, TGFB1I1, ITGB1, SLC12A4, ADGRA2,
LPAR1, HDLBP, CAPNS1, FKBP10, SURF4, CAV1, SASH1, ITGBL1, CYTH3, COL5A2, LAMP1, CDC50A, CAPN2, HEG1, MYL9, NID2, CCDC80, FBLN2, C1S, SEC61A1, NIBAN2, ELN, CTSA, MSRB3, COPZ2,
LRRC32, IGFBP6, ABL1, ACO1, GREM1, WDR1, ZNF469, ISLR, ECM1, TRAM2, SCARF2, IL6ST, RAB11FIP5, CD248, TAGLN, LOXL2, CLIC4, FSTL1, PCOLCE, CTIF, TIMP2, MXRA8, LTBP2, SHC1, EXT1,
DDR2, NDST1, SEC24D, TGFBI, TRAM1, CREB3L1, TGFBR2, SNX9, MYO1C, EHD2, PCDHGA12, CALD1, FBLN5, SNX33, TBC1D2B, COL3A1, MGAT1, CCN2, FAM114A1, COL1A2, PRRX1, SLIT3, ACTN1, DKK3, RRAS,
MYLK, CALU, LAMC1, PVR, FRMD6, EMILIN1, COL16A1, MMP14, LGALS1, CTHRC1, TLN1, ANXA5, MMP2, CRIM1, PCDHGB5, POFUT2, PXDC1, CEMIP, RECK, ITGA5, ADAMTS2, LOXL1, COL5A1, SETD7, BMP1,
RPS6KA2, ATP2B4, EPAS1, SERPINH1, CDH11, AFAP1, ABLIM3, PXDN, EFEMP2, FKBP9, NID1, ITGA11, SPARC, FN1, CHPF2, OSMR, ZCCHC24, PARVA, TWIST2, VASN, FBN1, ANO6, KANK2, MRGPRF, LTBP1

Set: Lathyrism
